Organism: Macaca mulatta
Source: Gene Ontology annotations
Aspect: biological process
Evidence codes: IBA biological aspect of ancestor; IEA electronic annotation

Genes annotated directly (4):
- EIF6 (eukaryotic translation initiation factor 6): involved in, IEA; IBA
- LSG1 (large 60S subunit nuclear export GTPase 1): involved in, IBA
- RAN (RAN, member RAS oncogene family): involved in, IEA
- XPO1 (exportin 1): involved in, IEA

Further genes annotated to more specific terms (13):
NPM1, F7DC82, NUP160, NOP9, A0A1D5QKR8, LTV1, SDAD1, A0A5F7ZSP5, NUP88, RPS15, A0A5F8A4L4, BUD23, NMD3

GO term: ribosomal subunit export from nucleus
The directed movement of a ribosomal subunit from the nucleus into the cytoplasm.
Identifier: GO:0000054
Synonyms: ribosomal subunit export from cell nucleus; ribosomal subunit export out of nucleus; ribosomal subunit transport from nucleus to cytoplasm; ribosomal subunit-nucleus export
Parent terms: is a ribosome localization; is a nuclear export; is a establishment of organelle localization; part of ribosome biogenesis
Child terms with annotated genes: ribosomal large subunit export from nucleus (11); ribosomal small subunit export from nucleus (12)
